Organism: Drosophila melanogaster
Source: Alliance of Genome Resources curated wild-type expression (part 3 of 3)

Genes expressed here, continued:
- Nopp140: (embryonic stage 11, RNA in situ); (embryonic stage 12, RNA in situ); 2 more
- Not1: (embryonic stage 8, RNA in situ); (embryonic stage 7, RNA in situ)
- Npc2g: (embryonic stage 10, RNA in situ); (embryonic stage 10, RNA in situ) PMID:17804599; 3 more
- Npc2h: (embryonic stage 11, RNA in situ); (embryonic stage 12, RNA in situ)
- Nplp2: (embryonic stage 10, RNA in situ); (embryonic stage 8, RNA in situ); 2 more
- Nrt: (embryonic stage 7, RNA in situ); (embryonic stage 8, RNA in situ)
- Ns2: (embryonic stage 7, RNA in situ); (embryonic stage 10, RNA in situ); 2 more
- Ns3: (embryonic stage 9, RNA in situ); (embryonic stage 7, RNA in situ); 4 more
- NSD: (embryonic stage 10, RNA in situ); (embryonic stage 8, RNA in situ); 2 more
- nSMase: (embryonic stage 8, RNA in situ); (embryonic stage 7, RNA in situ); 2 more
- nst: (embryonic stage 9, RNA in situ); (embryonic stage 8, RNA in situ); 2 more
- Nsun5: (embryonic stage 8, RNA in situ); (embryonic stage 10, RNA in situ); 4 more
- NtR: (embryonic stage 10, RNA in situ); (embryonic stage 8, RNA in situ); 2 more
- nudC: (embryonic stage 11, RNA in situ); (embryonic stage 12, RNA in situ)
- numb: (embryonic stage 7, RNA in situ); (embryonic stage 8, RNA in situ)
- Nup35: (embryonic stage 12, RNA in situ); (embryonic stage 11, RNA in situ); 4 more
- Nup50: (embryonic stage 9, RNA in situ); (embryonic stage 7, RNA in situ); 2 more
- Nup54: (embryonic stage 8, RNA in situ); (embryonic stage 7, RNA in situ)
- Nup93-2: (embryonic stage 7, RNA in situ); (embryonic stage 9, RNA in situ); 4 more
- nxf2: (embryonic stage 7, RNA in situ); (embryonic stage 10, RNA in situ); 2 more
- Nxt1: (embryonic stage 10, RNA in situ); (embryonic stage 9, RNA in situ)
- oaf: (embryonic stage 7, RNA in situ); (embryonic stage 9, RNA in situ); 2 more
- oc: (embryonic stage 8, RNA in situ) PMID:8798143
- Ogdh: (embryonic stage 7, RNA in situ); (embryonic stage 9, RNA in situ); 2 more
- orion: (embryonic stage 9, RNA in situ); (embryonic stage 10, RNA in situ); 2 more
- Oscillin: (embryonic stage 10, RNA in situ); (embryonic stage 9, RNA in situ); 2 more
- Ost48: (embryonic stage 7, RNA in situ); (embryonic stage 9, RNA in situ); 2 more
- Ote: (embryonic stage 9, RNA in situ); (embryonic stage 10, RNA in situ); 2 more
- ouib: (embryonic stage 7, RNA in situ); (embryonic stage 9, RNA in situ); 4 more
- P32: (embryonic stage 12, RNA in situ); (embryonic stage 11, RNA in situ)
- p47: (embryonic stage 12, RNA in situ); (embryonic stage 8, RNA in situ); 4 more
- P58IPK (P58IPK): (embryonic stage 10, RNA in situ); (embryonic stage 9, RNA in situ)
- P5cr-2: (embryonic stage 9, RNA in situ); (embryonic stage 7, RNA in situ); 2 more
- Paics: (embryonic stage 9, RNA in situ); (embryonic stage 10, RNA in situ)
- path: (embryonic stage 8, RNA in situ); (embryonic stage 7, RNA in situ); 2 more
- Pax (Paxillin): (embryonic stage 12, RNA in situ); (embryonic stage 11, RNA in situ)
- Pcl: (embryonic stage 8, RNA in situ); (embryonic stage 7, RNA in situ)
- pcs: (embryonic stage 9, RNA in situ); (embryonic stage 12, RNA in situ); 2 more
- Pdcd4: (embryonic stage 8, RNA in situ); (embryonic stage 7, RNA in situ)
- Pdhb: (embryonic stage 12, RNA in situ); (embryonic stage 11, RNA in situ)
- Pdp1: (embryonic stage 11, RNA in situ) PMID:9409684; (embryonic stage 11, immunohistochemistry) PMID:10926776; 1 more
- Pef: (embryonic stage 8, RNA in situ); (embryonic stage 7, RNA in situ); 4 more
- peng: (embryonic stage 10, RNA in situ); (embryonic stage 9, RNA in situ); 2 more
- Pepck1 (Phosphoenolpyruvate carboxykinase 1): (embryonic stage 7, RNA in situ); (embryonic stage 8, RNA in situ)
- Pfrx: (embryonic stage 9, RNA in situ); (embryonic stage 7, RNA in situ); 2 more
- PGS1: (embryonic stage 8, RNA in situ); (embryonic stage 7, RNA in situ)
- PH4alphaEFB: (embryonic stage 9, RNA in situ); (embryonic stage 10, RNA in situ)
- PhKgamma: (embryonic stage 11, RNA in situ); (embryonic stage 12, RNA in situ)
- phtm: (embryonic stage 10, RNA in situ); (embryonic stage 8, RNA in situ); 2 more
- phu: (embryonic stage 10, RNA in situ); (embryonic stage 9, RNA in situ)
- PIG-B: (embryonic stage 9, RNA in situ); (embryonic stage 8, RNA in situ); 2 more
- pit: (embryonic stage 8, RNA in situ); (embryonic stage 10, RNA in situ); 2 more
- Pitslre: (embryonic stage 7, RNA in situ); (embryonic stage 8, RNA in situ); 2 more
- Pka-C3: (embryonic stage 9, in situ reporter) PMID:8601490; (embryonic stage 9, RNA in situ); 4 more
- Poc1: (embryonic stage 9, RNA in situ); (embryonic stage 7, RNA in situ); 2 more
- pod1: (embryonic stage 10, RNA in situ); (embryonic stage 11, RNA in situ); 2 more
- PolD1: (embryonic stage 8, RNA in situ); (embryonic stage 7, RNA in situ)
- PolE4: (embryonic stage 8, RNA in situ); (embryonic stage 9, RNA in situ); 2 more
- PolQ: (embryonic stage 7, RNA in situ); (embryonic stage 10, RNA in situ); 4 more
- Polr1B: (embryonic stage 10, RNA in situ); (embryonic stage 11, RNA in situ); 2 more
- Polr1E: (embryonic stage 7, RNA in situ); (embryonic stage 9, RNA in situ); 2 more
- Polr2E: (embryonic stage 11, RNA in situ); (embryonic stage 12, RNA in situ); 2 more
- pont: (embryonic stage 10, RNA in situ); (embryonic stage 9, RNA in situ); 2 more
- porin: (embryonic stage 8, RNA in situ); (embryonic stage 9, RNA in situ); 2 more
- Poxm: (embryonic stage 10, immunohistochemistry) PMID:17942482
- prg: (embryonic stage 9, RNA in situ); (embryonic stage 10, RNA in situ); 2 more
- prod: (embryonic stage 10, RNA in situ); (embryonic stage 9, RNA in situ)
- Prosalpha3: (embryonic stage 7, RNA in situ); (embryonic stage 8, RNA in situ); 4 more
- Prosalpha4: (embryonic stage 9, RNA in situ); (embryonic stage 10, RNA in situ); 4 more
- Prosalpha5 (Proteasome alpha5 subunit): (embryonic stage 8, RNA in situ); (embryonic stage 7, RNA in situ)
- Prosalpha6: (embryonic stage 9, RNA in situ); (embryonic stage 10, RNA in situ)
- Prosbeta3: (embryonic stage 10, RNA in situ); (embryonic stage 8, RNA in situ); 2 more
- Prosbeta6: (embryonic stage 8, RNA in situ); (embryonic stage 7, RNA in situ)
- Prp16: (embryonic stage 8, RNA in situ); (embryonic stage 7, RNA in situ); 2 more
- prtp: (embryonic stage 9, RNA in situ); (embryonic stage 7, RNA in situ); 4 more
- Prx5: (embryonic stage 10, RNA in situ); (embryonic stage 9, RNA in situ); 2 more
- Prx6c: (embryonic stage 10, RNA in situ); (embryonic stage 9, RNA in situ)
- ps: (embryonic stage 12, RNA in situ); (embryonic stage 11, RNA in situ)
- pths: (embryonic stage 10, RNA in situ); (embryonic stage 9, RNA in situ)
- puml: (embryonic stage 10, RNA in situ); (embryonic stage 9, RNA in situ)
- Pxn: (embryonic stage 10, RNA in situ); (embryonic stage 9, RNA in situ)
- pyd: (embryonic stage 7, RNA in situ); (embryonic stage 8, RNA in situ)
- r-l: (embryonic stage 11, RNA in situ); (embryonic stage 12, RNA in situ)
- Rab2 (Rab2): (embryonic stage 10, RNA in situ); (embryonic stage 7, RNA in situ); 2 more
- Rab5: (embryonic stage 10, RNA in situ); (embryonic stage 9, RNA in situ)
- Rab8: (embryonic stage 7, RNA in situ); (embryonic stage 9, RNA in situ); 2 more
- RabGGTb (Rab geranylgeranyltransferase subunit beta): (embryonic stage 8, RNA in situ); (embryonic stage 7, RNA in situ)
- Rac2: (embryonic stage 11, RNA in situ) PMID:9197407; (embryonic stage 11, RNA in situ); 5 more
- Raf: (embryonic stage 10, RNA in situ); (embryonic stage 8, RNA in situ); 2 more
- Ran: (embryonic stage 8, RNA in situ); (embryonic stage 9, RNA in situ); 2 more
- RanGAP: (embryonic stage 8, RNA in situ); (embryonic stage 10, RNA in situ); 2 more
- RapGAP1: (embryonic stage 9, RNA in situ); (embryonic stage 10, RNA in situ); 2 more
- ras (raspberry): (embryonic stage 8, RNA in situ); (embryonic stage 7, RNA in situ)
- Rbf: (embryonic stage 8, RNA in situ); (embryonic stage 7, RNA in situ); 2 more
- Rbf2: (embryonic stage 9, RNA in situ); (embryonic stage 10, RNA in situ)
- Rbp1: (embryonic stage 11, RNA in situ); (embryonic stage 12, RNA in situ); 4 more
- Rca1: (embryonic stage 9, RNA in situ); (embryonic stage 10, RNA in situ)
- ReepA: (embryonic stage 7, RNA in situ); (embryonic stage 8, RNA in situ)
- ref(2)P: (embryonic stage 10, RNA in situ); (embryonic stage 9, RNA in situ)
- Reg-2 (Rhythmically expressed gene 2): (embryonic stage 12, RNA in situ); (embryonic stage 9, RNA in situ); 2 more
- Rel: (embryonic stage 11, RNA in situ); (embryonic stage 8, RNA in situ); 4 more
- rept: (embryonic stage 12, RNA in situ); (embryonic stage 11, RNA in situ)
- retn: (embryonic stage 10, RNA in situ); (embryonic stage 12, RNA in situ); 2 more
- RFeSP: (embryonic stage 7, RNA in situ); (embryonic stage 11, RNA in situ); 4 more
- rg: (embryonic stage 10, RNA in situ); (embryonic stage 9, RNA in situ)
- Rga (Regena): (embryonic stage 9, RNA in situ); (embryonic stage 11, RNA in situ); 2 more
- Rho1: (embryonic stage 7, RNA in situ); (embryonic stage 9, RNA in situ); 4 more
- RhoGAP71E: (embryonic stage 8, RNA in situ); (embryonic stage 7, RNA in situ)
- RhoGDI: (embryonic stage 8, RNA in situ); (embryonic stage 12, RNA in situ); 4 more
- RhoL: (embryonic stage 7, RNA in situ); (embryonic stage 11, RNA in situ) PMID:9197407; 3 more
- RhoU: (embryonic stage 8, RNA in situ); (embryonic stage 9, RNA in situ); 2 more
- Rif1: (embryonic stage 7, RNA in situ); (embryonic stage 8, RNA in situ)
- rl: (embryonic stage 10, immunohistochemistry) PMID:15385159
- rngo: (embryonic stage 10, RNA in situ); (embryonic stage 8, RNA in situ); 2 more
- RnpS1: (embryonic stage 7, RNA in situ); (embryonic stage 11, RNA in situ); 4 more
- RnrL: (embryonic stage 10, RNA in situ); (embryonic stage 9, RNA in situ)
- row: (embryonic stage 11, RNA in situ); (embryonic stage 8, RNA in situ); 4 more
- RpL13A: (embryonic stage 9, RNA in situ); (embryonic stage 10, RNA in situ)
- RpL3: (embryonic stage 12, RNA in situ); (embryonic stage 11, RNA in situ)
- RpLP0-like: (embryonic stage 11, RNA in situ); (embryonic stage 12, RNA in situ)
- Rpn8: (embryonic stage 7, RNA in situ); (embryonic stage 11, RNA in situ); 4 more
- Rpn9: (embryonic stage 10, RNA in situ); (embryonic stage 11, RNA in situ); 2 more
- RpS12: (embryonic stage 10, RNA in situ); (embryonic stage 11, RNA in situ); 4 more
- RpS15Ab: (embryonic stage 11, RNA in situ); (embryonic stage 12, RNA in situ)
- Rpt5: (embryonic stage 9, RNA in situ); (embryonic stage 10, RNA in situ); 2 more
- Rrp1: (embryonic stage 8, RNA in situ); (embryonic stage 7, RNA in situ)
- Rrp45: (embryonic stage 12, RNA in situ); (embryonic stage 11, RNA in situ)
- Rrp5: (embryonic stage 12, RNA in situ); (embryonic stage 11, RNA in situ)
- Rs1: (embryonic stage 11, RNA in situ); (embryonic stage 12, RNA in situ)
- Rtel1: (embryonic stage 11, RNA in situ); (embryonic stage 10, RNA in situ); 2 more
- rump: (embryonic stage 7, RNA in situ); (embryonic stage 9, RNA in situ); 4 more
- ry (rosy): (embryonic stage 9, RNA in situ); (embryonic stage 8, RNA in situ); 2 more
- sala: (embryonic stage 7, RNA in situ); (embryonic stage 9, RNA in situ); 2 more
- Sam-S: (embryonic stage 7, RNA in situ); (embryonic stage 8, RNA in situ)
- Sas10: (embryonic stage 11, RNA in situ); (embryonic stage 12, RNA in situ)
- sau: (embryonic stage 7, RNA in situ); (embryonic stage 8, RNA in situ); 2 more
- sbb: (embryonic stage 9, RNA in situ); (embryonic stage 7, RNA in situ); 2 more
- SC35: (embryonic stage 9, RNA in situ); (embryonic stage 7, RNA in situ); 4 more
- scat: (embryonic stage 9, RNA in situ); (embryonic stage 10, RNA in situ)
- Sce: (embryonic stage 7, RNA in situ); (embryonic stage 8, RNA in situ)
- scf: (embryonic stage 9, RNA in situ); (embryonic stage 10, RNA in situ); 2 more
- Scgdelta: (embryonic stage, RNA in situ) PMID:15161095
- schlank: (embryonic stage 9, RNA in situ); (embryonic stage 11, RNA in situ); 4 more
- SCOT: (embryonic stage 7, RNA in situ); (embryonic stage 8, RNA in situ)
- ScpX: (embryonic stage 11, RNA in situ); (embryonic stage 12, RNA in situ)
- scra: (embryonic stage 7, RNA in situ); (embryonic stage 8, RNA in situ)
- scramb2: (embryonic stage 9, RNA in situ); (embryonic stage 10, RNA in situ)
- Sdc: (embryonic stage 10, RNA in situ); (embryonic stage 9, RNA in situ); 2 more
- Sec13: (embryonic stage 9, RNA in situ); (embryonic stage 10, RNA in situ); 2 more
- Sec22: (embryonic stage 11, RNA in situ); (embryonic stage 12, RNA in situ)
- Sec23: (embryonic stage 11, RNA in situ); (embryonic stage 10, RNA in situ); 2 more
- Sec24CD: (embryonic stage 10, RNA in situ); (embryonic stage 9, RNA in situ)
- Sec61beta (Sec61 beta subunit): (embryonic stage 7, RNA in situ); (embryonic stage 12, RNA in situ); 4 more
- Sema5c: (embryonic stage 11, RNA in situ); (embryonic stage 12, RNA in situ)
- Septin2: (embryonic stage 8, RNA in situ); (embryonic stage 10, RNA in situ); 2 more
- Septin5: (embryonic stage 7, RNA in situ); (embryonic stage 9, RNA in situ); 2 more
- Serinc: (embryonic stage 9, RNA in situ); (embryonic stage 10, RNA in situ); 2 more
- Set: (embryonic stage 9, RNA in situ); (embryonic stage 10, RNA in situ)
- Set8: (embryonic stage 8, RNA in situ); (embryonic stage 10, RNA in situ); 2 more
- Sf3a2: (embryonic stage 9, RNA in situ); (embryonic stage 10, RNA in situ)
- Sf3b2: (embryonic stage 9, RNA in situ); (embryonic stage 10, RNA in situ)
- Sf3b3: (embryonic stage 9, RNA in situ); (embryonic stage 10, RNA in situ)
- Sf3b6: (embryonic stage 9, RNA in situ); (embryonic stage 11, RNA in situ); 2 more
- sgl: (embryonic stage 10, RNA in situ); (embryonic stage 9, RNA in situ)
- shep: (embryonic stage 10, RNA in situ); (embryonic stage 9, RNA in situ); 2 more
- shv (shriveled): (embryonic stage 10, RNA in situ); (embryonic stage 9, RNA in situ)
- Slbp: (embryonic stage 7, RNA in situ); (embryonic stage 9, RNA in situ); 2 more
- sle: (embryonic stage 12, RNA in situ); (embryonic stage 10, RNA in situ); 2 more
- Slh: (embryonic stage 10, RNA in situ); (embryonic stage 9, RNA in situ); 2 more
- slim: (embryonic stage 10, RNA in situ); (embryonic stage 8, RNA in situ); 2 more
- SLIRP1: (embryonic stage 12, RNA in situ); (embryonic stage 11, RNA in situ)
- slmo: (embryonic stage 12, RNA in situ); (embryonic stage 11, RNA in situ)
- slp1: (embryonic stage 9, RNA in situ) PMID:17091489; (gastrula stage, RNA in situ) PMID:17091489; 7 more
- Smg5: (embryonic stage 12, RNA in situ); (embryonic stage 11, RNA in situ)
- Smn: (embryonic stage 10, RNA in situ); (embryonic stage 9, RNA in situ); 2 more
- Sms: (embryonic stage 11, RNA in situ); (embryonic stage 12, RNA in situ)
- Smyd4-2: (embryonic stage 10, RNA in situ); (embryonic stage 9, RNA in situ)
- sn: (embryonic stage 10, RNA in situ); (embryonic stage 8, in situ reporter) PMID:19592575; 7 more
- sna: (embryonic stage 5, RNA in situ) PMID:8119127
- SNCF: (embryonic stage 8, RNA in situ); (embryonic stage 7, RNA in situ); 2 more
- Snr1: (embryonic stage 7, RNA in situ); (embryonic stage 8, RNA in situ)
- snRNP-U1-70K (small ribonucleoprotein particle U1 subunit 70K): (embryonic stage 12, RNA in situ); (embryonic stage 11, RNA in situ)
- snRNP-U1-C (small ribonucleoprotein particle U1 subunit C): (embryonic stage 8, RNA in situ); (embryonic stage 12, RNA in situ); 4 more
- so: (embryonic stage 8, RNA in situ); (embryonic stage 7, RNA in situ)
- sog: (embryonic stage 7, RNA in situ); (embryonic stage 8, RNA in situ)
- Sox14: (embryonic stage 10, RNA in situ); (embryonic stage 11, RNA in situ); 2 more
- spidey: (embryonic stage 10, RNA in situ); (embryonic stage 9, RNA in situ)
- Spn55B: (embryonic stage 8, RNA in situ); (embryonic stage 9, RNA in situ); 2 more
- spoon: (embryonic stage 10, RNA in situ); (embryonic stage 9, RNA in situ)
- sprt: (embryonic stage 8, RNA in situ); (embryonic stage 7, RNA in situ)
- Spt: (embryonic stage 10, RNA in situ); (embryonic stage 9, RNA in situ); 2 more
- Sr-CI: (embryonic stage 9, RNA in situ); (embryonic stage 7, RNA in situ); 4 more
- srl: (embryonic stage 9, RNA in situ); (embryonic stage 11, RNA in situ); 2 more
- srp: (embryonic stage 11, RNA in situ) PMID:8187633; (embryonic stage 7, RNA in situ) PMID:8187633; 13 more
- Sry-beta: (embryonic stage 7, RNA in situ); (embryonic stage 8, RNA in situ)
- Ssdp: (embryonic stage 9, RNA in situ); (embryonic stage 10, RNA in situ)
- step: (embryonic stage 8, RNA in situ); (embryonic stage 9, RNA in situ); 4 more
- stumps: (embryonic stage 11, RNA in situ); (embryonic stage 7, RNA in situ); 4 more
- su(Hw): (embryonic stage 11, RNA in situ); (embryonic stage 9, RNA in situ); 4 more
- Su(P): (embryonic stage 11, RNA in situ); (embryonic stage 12, RNA in situ)
- Surf4: (embryonic stage 7, RNA in situ); (embryonic stage 8, RNA in situ); 2 more
- Taf13 (TBP-associated factor 13): (embryonic stage 7, RNA in situ); (embryonic stage 8, RNA in situ); 2 more
- Tailor: (embryonic stage 9, RNA in situ); (embryonic stage 10, RNA in situ)
- Tapdelta: (embryonic stage 9, RNA in situ); (embryonic stage 10, RNA in situ)
- Tbcb: (embryonic stage 7, RNA in situ); (embryonic stage 8, RNA in situ)
- TBPH: (embryonic stage 11, RNA in situ); (embryonic stage 12, RNA in situ)
- TER94 (Transitional endoplasmic reticulum 94): (embryonic stage 10, RNA in situ); (embryonic stage 9, RNA in situ); 2 more
- term: (embryonic stage 8, RNA in situ); (embryonic stage 7, RNA in situ)
- TFAM: (embryonic stage 10, RNA in situ); (embryonic stage 9, RNA in situ); 2 more
- Tfb5: (embryonic stage 7, RNA in situ); (embryonic stage 9, RNA in situ); 2 more
- TfIIA-S: (embryonic stage 9, RNA in situ); (embryonic stage 10, RNA in situ)
- TfIIB: (embryonic stage 12, RNA in situ); (embryonic stage 11, RNA in situ)
- TfIIFalpha: (embryonic stage 8, RNA in situ); (embryonic stage 7, RNA in situ)
- TH1: (embryonic stage 11, RNA in situ); (embryonic stage 9, RNA in situ); 2 more
- ThrRS: (embryonic stage 7, RNA in situ); (embryonic stage 8, RNA in situ)
- Tif-IA: (embryonic stage 9, RNA in situ); (embryonic stage 10, RNA in situ)
- Tim9a: (embryonic stage 9, RNA in situ); (embryonic stage 10, RNA in situ); 4 more
- tin: (embryonic stage 9, RNA in situ); (embryonic stage 9, RNA in situ) PMID:19217429; 3 more
- tkv: (embryonic stage 8, RNA in situ); (embryonic stage 10, RNA in situ); 2 more
- TM9SF2 (Transmembrane 9 superfamily protein member 2): (embryonic stage 9, RNA in situ); (embryonic stage 10, RNA in situ)
- tmod: (embryonic stage 10, RNA in situ); (embryonic stage 8, RNA in situ); 2 more
- Tom20: (embryonic stage 11, RNA in situ); (embryonic stage 12, RNA in situ); 2 more
- Tom40: (embryonic stage 9, RNA in situ); (embryonic stage 10, RNA in situ)
- Tom70: (embryonic stage 12, RNA in situ); (embryonic stage 11, RNA in situ)
- Traf4: (embryonic stage 9, RNA in situ); (embryonic stage 10, RNA in situ)
- TRAM: (embryonic stage 9, RNA in situ); (embryonic stage 10, RNA in situ)
- Tre1: (embryonic stage 9, RNA in situ); (embryonic stage 10, RNA in situ); 2 more
- Trm7-32: (embryonic stage 9, RNA in situ); (embryonic stage 10, RNA in situ)
- TSG101: (embryonic stage 9, RNA in situ); (embryonic stage 10, RNA in situ)
- Tsp2A: (embryonic stage 9, RNA in situ); (embryonic stage 12, RNA in situ); 4 more
- Tsp96F: (embryonic stage 10, RNA in situ); (embryonic stage 9, RNA in situ)
- Ttd14: (embryonic stage 10, RNA in situ); (embryonic stage 9, RNA in situ)
- ttm50: (embryonic stage 11, RNA in situ); (embryonic stage 12, RNA in situ)
- twi: (embryonic stage 8, RNA in situ); (embryonic stage 11, RNA in situ); 4 more
- twr: (embryonic stage 9, RNA in situ); (embryonic stage 7, RNA in situ); 2 more
- U3-55K: (embryonic stage 8, RNA in situ); (embryonic stage 10, RNA in situ); 2 more
- Uba1: (embryonic stage 10, RNA in situ); (embryonic stage 9, RNA in situ)
- Uba2: (embryonic stage 12, RNA in situ); (embryonic stage 11, RNA in situ)
- Ubc2: (embryonic stage 8, RNA in situ); (embryonic stage 9, RNA in situ); 2 more
- Uev1A: (embryonic stage 8, RNA in situ); (embryonic stage 7, RNA in situ)
- UGP: (embryonic stage 9, RNA in situ); (embryonic stage 11, RNA in situ); 2 more
- Ugt317A1 (UDP-glycosyltransferase family 317 member A1): (embryonic stage 10, RNA in situ); (embryonic stage 9, RNA in situ)
- Ugt37D1: (embryonic stage 10, RNA in situ); (embryonic stage 9, RNA in situ)
- und: (embryonic stage 7, RNA in situ); (embryonic stage 8, RNA in situ); 2 more
- Uqcc1 (Ubiquinol-cytochrome c reductase complex assembly factor 1): (embryonic stage 11, RNA in situ); (embryonic stage 12, RNA in situ); 2 more
- UQCR-6.4: (embryonic stage 12, RNA in situ); (embryonic stage 11, RNA in situ)
- UQCR-C1: (embryonic stage 11, RNA in situ); (embryonic stage 12, RNA in situ)
- Usf: (embryonic stage 11, RNA in situ); (embryonic stage 12, RNA in situ)
- ush: (embryonic stage 8, RNA in situ); (embryonic stage 9, RNA in situ); 4 more
- Usp5: (embryonic stage 7, RNA in situ); (embryonic stage 10, RNA in situ); 2 more
- Uvrag: (embryonic stage 9, RNA in situ); (embryonic stage 10, RNA in situ); 2 more
- Vav: (embryonic stage 12, RNA in situ); (embryonic stage 7, RNA in situ); 4 more
- Vha68-2 (Vacuolar H[+] ATPase 68 kDa subunit 2): (embryonic stage 10, RNA in situ); (embryonic stage 9, RNA in situ); 2 more
- vig: (embryonic stage 7, RNA in situ); (embryonic stage 8, RNA in situ)
- wal (walrus): (embryonic stage 9, RNA in situ); (embryonic stage 11, RNA in situ); 4 more
- wcd: (embryonic stage 10, RNA in situ); (embryonic stage 8, RNA in situ); 2 more
- wde: (embryonic stage 8, RNA in situ); (embryonic stage 7, RNA in situ)
- Wdr33: (embryonic stage 9, RNA in situ); (embryonic stage 7, RNA in situ); 4 more
- wgn (wengen): (embryonic stage 8, RNA in situ); (embryonic stage 9, RNA in situ); 2 more
- wls: (embryonic stage 9, RNA in situ); (embryonic stage 8, RNA in situ); 2 more
- wmd: (embryonic stage 12, RNA in situ); (embryonic stage 11, RNA in situ)
- Wnt10: (embryonic stage 13, RNA in situ) PMID:11335117; (embryonic stage 14, RNA in situ) PMID:11335117; 3 more
- wntD: (embryonic stage 7, RNA in situ); (embryonic stage 8, RNA in situ)
- Xbp1: (embryonic stage 11, RNA in situ); (embryonic stage 12, RNA in situ); 4 more
- ZAP3: (embryonic stage 9, RNA in situ); (embryonic stage 10, RNA in situ); 2 more
- zf30C: (embryonic stage 9, RNA in situ); (embryonic stage 10, RNA in situ)
- zfh1: (embryonic stage 10, RNA in situ); (embryonic stage 9, RNA in situ); 2 more
- Zfrp8: (embryonic stage 10, RNA in situ); (embryonic stage 7, RNA in situ); 2 more
- zip: (embryonic stage 9, RNA in situ); (embryonic stage 8, RNA in situ); 4 more
- Zn72D: (embryonic stage 9, RNA in situ); (embryonic stage 10, RNA in situ)
- ZnT63C: (embryonic stage 9, RNA in situ); (embryonic stage 8, RNA in situ); 2 more
- zuc: (embryonic stage 11, RNA in situ); (embryonic stage 8, RNA in situ); 4 more
- Zw10: (embryonic stage 7, RNA in situ); (embryonic stage 8, RNA in situ); 2 more

Further genes annotated to more specific terms (38):
- aay (astray)
- Arf6 (ADP ribosylation factor 6)
- CDase (Ceramidase)
- CG10286 (uncharacterized protein)
- CG10413 (uncharacterized protein)
- CG1092 (uncharacterized protein)
- CG11714 (uncharacterized protein)
- CG15695 (uncharacterized protein)
- CG30043 (uncharacterized protein)
- CG5853 (uncharacterized protein)
- CG5958 (uncharacterized protein)
- CHES-1-like (Checkpoint suppressor 1-like)
- Cln7 (Cln7)
- Col4a1 (Collagen type IV alpha 1)
- CrebA (Cyclic-AMP response element binding protein A)
- dpr17 (defective proboscis extension response 17)
- Dred (Dctn1-related)
- fat-spondin (fat-spondin)
- Gale (UDP-galactose 4'-epimerase)
- Gtpx (Glutathione peroxidase homolog with thioredoxin peroxidase activity)
- Hexo2 (Hexosaminidase 2)
- kirre (kin of irre)
- l(1)G0196 (lethal (1) G0196)
- lz (lozenge)
- MFS15 (Major Facilitator Superfamily Transporter 15)
- mrva (minerva)
- nAChRbeta3 (nicotinic Acetylcholine Receptor beta3)
- Nagk (N-acetylglucosamine kinase)
- sel (seele)
- Snx1 (Sorting nexin 1)
- SPARC (Secreted protein, acidic, cysteine-rich)
- Srrm1 (Serine-arginine repetitive matrix 1)
- Toll-9 (Toll-9)
- ttk (tramtrack)
- Ugt50B3 (UDP-glycosyltransferase family 50 member B3)
- vkg (viking)
- vri (vrille)
- yki (yorkie)

Structure: head mesoderm
Anterior region of mesoderm that forms a vertical plate beside the anterior midgut rudiment (Campos Ortega and Hartenstein, 1997). After its initial ingression during ventral furrow formation, it continues to recruit cells from the surface of the embryo until the end of stage 10 (Campos Ortega and Hartenstein, 1997). It gives rise to the pharyngeal musculature, hemocytes, the corpus cardiacum and the visceral muscle of the esophagus (Campos Ortega and Hartenstein, 1997; de Velasco et al., 2006).
Identifier: FBbt:00000127
Synonyms: hms; procephalic mesoderm
Parent terms: is a developing embryonic structure; is a primordium; part of mesoderm
Child terms with annotated genes: embryonic hemocyte primordium (136); embryonic hemocyte anlage (3); dorsal pharyngeal muscle anlage (1)
